Transcription factor: MAX (MYC associated transcriptional regulator X)
Organism: Homo sapiens
Source: UniBind robust binding sites (part 1 of 11)
Method: ChIP-seq peaks with a well-placed motif match, within 1000 bases of a transcription start site; from most of the collection's experiments

Genes with a site, most supported first (27232):
DNAJC11, DFFA, AGTRAP, MTHFR, CLCN6, NECAP2, MRTO4, EMC1, DHDDS, ARID1A, DNAJC8, RCC1, TAF12, ENSG00000229388, AL109945.1, S100PBP, YARS1, SMIM12, AIRIM, UTP11, PPT1, EBNA1BP2, CFAP57, DPH2, AKR1A1,
NSUN4, COA7, AL356488.2, SCARNA2, AMPD2, GNAT2, RBM15, RBM15-AS1, WDR77, ATP5PB, NRAS, PRPF3, CHTOP, ENSG00000271853, AL162258.2, SLC39A1, CREB3L4, UBAP2L, LTAP1, UBE2Q1, ADAR, SHC1, CKS1B, UBQLN4, LAMTOR2,
TSACC, CCT3, MIR9-1HG, ENSG00000289593, GPATCH4, MRPL24, MGST3, SFT2D2, SLC19A2, Z99572.1, PRDX6-AS1, ZBTB37, GAS5, NPL, UTP25, CENPF, WDR26, ENSG00000289057, TFB2M, CNST, TASOR2, UPF2, MTPAP, EPC1, ENSG00000233825,
CISD1, DNA2, DDX21, SUPV3L1, TACR2, POLR3A, PANK1, FRA10AC1, ALDH18A1, AL355490.2, RRP12, MMS19, ZFYVE27, MRPL43, TWNK, PPRC1, NOLC1, TRIM8, ARL3, SFXN2, SMC3, TIAL1, SEC23IP, NUP98, PGAP2,
HPS5, GTF2H1, LDHA, NAT10, TRIM44, COMMD9, CRY2, SLC43A1, TIMM10, SELENOH, ENSG00000254732, ZFP91, ENSG00000255073, CCDC86, AP000777.2, TMEM109, TMEM109-DT, WDR74, SLC3A2, SNHG1, SNORD25, SNORD26, KAT5, PC, RAD9A,
UNC93B1, IGHMBP2, MRPL21, ARAP1, STARD10, DGAT2, DGAT2-DT, NARS2, PICALM, DDX10, CFAP68, FDXACB1, ENSG00000258529, REXO2, VPS11, LOC124902769, HINFP, USP2-AS1, USP2, HSPA8, ZNF202, ENSG00000290080, RPUSD4, SIRAL1, ITFG2-AS1,
ITFG2, ENSG00000258325, NOP2, M6PR, AEBP2, AC087239.1, ENSG00000289928, CCDC91, AC022364.1, SCAF11, ENSG00000289046, RHEBL1, ENSG00000258017, SLC11A2, EIF4B, TIMELESS, SPRYD4, R3HDM2, R3HDM2-DT, CDK4, METTL1, EEF1AKMT3, ENSG00000257921, RXYLT1, KICS2,
ENSG00000243024, TBC1D30, CAND1, CCT2, MIR3913-1, MIR3913-2, TBC1D15, CEP83, CEP83-DT, UTP20, HSP90B1, MIR3652, UQCC6, SLC41A2, ANAPC7, GPN3, FAM216A, RBM19, RPLP0, PXN-AS1, ENSG00000286586, PSMD9, ENSG00000256950, AC069503.4, DIABLO,
VPS33A, ENSG00000256861, SBNO1-AS1, DHX37, PUS1, ENSG00000255992, AKAP11, NUFIP1, GPALPP1, LAMP1, CDC16, OSGEP, APEX1, PIP4P1, PNP, METTL3, ENSG00000280129, NRL, DCAF11, IPO4, AL136295.17, SOCS4, WDHD1, ATG14, TIMM9,
KIAA0586, JKAMP, L3HYPDH, MTHFD1, ENSG00000234911, MAX, PTGR2, ENSG00000258653, ANGEL1, CIPC, ENSG00000259164, GTF2A1, GTF2A1-AS1, INO80, SERF2, DTWD1, FAM227B, RNU6-1, IMP3, AC105020.6, ISG20, AC106028.2, AC106028.4, RPS2, ENSG00000255198,
ENSG00000255513, PGP, KCTD5, ENSG00000279901, IFT38, CDIP1, ALG1, RSL1D1, ENSG00000263307, ENSG00000291073, ENSG00000258186, UQCRC2, AC092119.2, PALB2, DCTN5, PLK1, CLN3, ENSG00000261832, SPNS1, ENSG00000261067, MAZ, HIRIP3, INO80E, DCTPP1, STX4,
FUS, HERPUD1, SETD6, ENSG00000289004, ENSG00000261884, SLC7A6OS, PRMT7, CMTR2, LOC102723786, CFDP1, AC009163.7, MPHOSPH6, ENSG00000261029, ZFPM1, MC1R, DPH1, MYBBP1A, PELP1, PELP1-DT, RPS12P29, NUP88, RPAIN, SLC2A4, EIF4A1, ENSG00000264772,
WRAP53, TP53, CYB5D1, NAA38, ENSG00000280046, PER1, PFAS, AKAP10, TMEM97, NLE1, RPL19, STAT3, PSME3, AARSD1, G6PC3, ENSG00000228782, ENSG00000291120, PNPO, ENSG00000234494, NFE2L1, NFE2L1-DT, ATP5MC1, PHB1, PDK2, RSAD1,
LUC7L3, NME1-NME2, NME1, MBTD1, DHX40, CLTC, AC091271.1, VMP1, PTRH2, BCAS3, CCDC47, DDX42, SLC39A11, SLC25A19, SRP68, SNHG16, AC015802.4, SEC14L1, SNHG20, SCARNA16, MIR6516, EIF4A3, ENSG00000279259, HGS, ARL16,
TGIF1, SEH1L, RNMT, MIMS1, SLC35D4, SLC39A6, ENSG00000288917, ELP2, ATP5F1A, DYM, POLI, ENSG00000277324, CNDP2, TIMM13, SGTA, ZNF57, TLE6, NFIC, YJU2, ENSG00000280247, AC011498.1, RPL36, DUS3L, NDUFA11, ENSG00000267740,
VMAC, ENSG00000267314, CD320, ENSG00000167807, FDX2, QTRT1, TMED1, C19orf38, DHPS, ENSG00000285589, TNPO2, CALR, TRMT1, CCDC124, GDF15, WDR62, THAP8, TBCB, POLR2I, ENSG00000279504, ZNF146, ZNF565, ZNF566, ZNF566-AS1, MAP4K1,
EIF3K, HNRNPL, EXOSC5, BCKDHA, SMG9, TRAPPC6A, BLOC1S3, CCDC61, SLC1A5, AC008622.2, SAE1, DHX34, ENSG00000288827, GRWD1, DBP, RPS11, VRK3, ZNF473, CTU1, ISOC2, ZNF628, ENSG00000269859, ZNF460, ZNF460-AS1, RPS5,
MIR4754, TMEM18, TMEM18-DT, NOL10, RN7SL832P, DDX1, CAD, MPV17, GTF3C2, GTF3C2-AS2, SRSF7, GEMIN6, PPP4R3B, PPP4R3B-DT, PNO1, DNAAF10, DUSP11, MAT2A, KDM3A, EIF2AK3, RPIA, AC021188.1, MTLN, POLR1B, DDX18,
DBI, C2orf76, TSN, WDR33, DARS1, DARS1-AS1, TTC21B, METAP1D, CHROMR, GLS, HSPD1, HSPE1, HSPE1-MOB4, USP37, CNOT9, NUCLEOLIN, LINC00471, HDAC4-AS1, STK25, PDYN-AS1, NOP56, MIR1292, TRMT6, MCM8, ENSG00000286235,
ESF1, NDUFAF5, SNX5, MGME1, CFAP61, CRNKL1, XRN2, AL117332.1, NXT1, TRPC4AP, TOP1, TOMM34, SLC35H1, LOC124904917, HEMK2, SETD4, ENSG00000236677, PDXK, UBE2G2, ENSG00000236519, CRYBB2P1, THOC5, Z95114.4, ATF4, ADSL,
ENSG00000284431, SNU13, CENPM, PARVB, TRNT1, ENSG00000144455, ANKRD28, NGLY1, OXSM, LZTFL1, AC099782.2, FYCO1, ENSG00000288717, KIF9, KLHL18, IMPDH2, AC137630.3, MON1A, ABHD14B, ACY1, ENSG00000174840, AC092418.2, SLC25A26, KBTBD8, AC020655.1,
SHQ1, RIOX2, ENSG00000184220, SLC35A5, ATG3, RMP64, NEPRO-AS1, HSPBAP1, PDIA5, ACAD9, ACAD9-DT, MRPL3, LOC105374114, MSL2, PCCB, GOLIM4, RPL22L1, EIF5A2, AC061708.1, AC131235.3, ABCF3, ALG3, EEF1AKMT4, EEF1AKMT4-ECE2, VPS8,
SENP2, DRC9, NFXL1, LOC107986281, SCFD2, PAICS, PPAT, RCHY1, THAP6, G3BP2, SDAD1, NUDT9, FAM13A, EIF4E, AC019131.1, SLC39A8, SLC9B2, SNHG8, SNORA24, NOCT, ANAPC10, ABCE1, ENSG00000285713, TMA16, SAP30-DT,
CENPU, MRPL36, NADK2, DIMT1, MRPS27, POLR3G, MBLAC2, ARSK, SKIC3, RIOK2, AC008883.3, WDR36, AC008572.1, SRP19, RAD50, CDKL3, HSPA9, ENSG00000280987, SNHG4, UBE2D2, DIAPH1, ENSG00000228737, TCERG1, SLC36A1, LOC100652758,
G3BP1, LARP1, GEMIN5, NPM1, CREBRF, MXD3, LYRM4-AS1, RIOK1, CAGE1, SNRNP48, C6orf52, PAK1IP1, TMEM14B, TMEM14B-DT, ENSG00000272162, NUP153, ENSG00000272269, C6orf62, LINC02828, HMGN4, BYSL, MED20, ENSG00000288721, POLR1C, YIPF3,
TNFRSF21, GCLC, ZNF292, LOC124901355, NDUFAF4, PNISR, ENSG00000228506, ATG5, CD164, AL359711.2, GTF3C6, RPF2, SLC60A2, SLC60A2-DT, NUS1, ENSG00000289372, CEP85L, HSF2, LTV1, TFB1M, RSPH3, TAGAP-AS1, DNAAF5, AC072054.1, ENSG00000235944,
ENSG00000291099, AIMP2, PMS2, CCDC126, NUDCD3, DDX56, LOC100996437, VPS50, MCM7, AGFG2, SLC12A9, SLC12A9-AS1, FIS1, HBP1, DNAJB9, THAP5, RBM28, RNU7-27P, LINC-PINT, CNOT4, IFT56, LUC7L2, MRPS33, ENSG00000286171, AC073140.2,
ENSG00000253695, PINX1, REEP4, GSR, ERLIN2, LOC102723701, ATP6V1H, POP1, RIDA, PABPC1, EIF3H, FBXO32, PUF60, ENSG00000287222, SLC33A2, NFX1, GALT, ENSG00000258728, ATOSB, AL512604.3, EBLN3P, LOC105376034, ZCCHC7, ABHD17B, C9orf85,
HNRNPK, IARS1, CENPP, NOL8, AOPEP, AL157936.1, TEX10, KIAA1958, ENSG00000230185, POLE3, C9orf43, C5, CNTRL, NR6A1, RABEPK, SET, ENSG00000204055, EXOSC2, GTF3C4, DDX31, SURF6, DNLZ, MAN1B1, MAN1B1-DT, TBL1X,
CLTRN, ENSG00000285602, CA5BP1, DDX3X, UBA1, UXT, UXT-AS1, RBM3, AC115618.1, GNL3L, RRAGB, PGK1, ATP7A, ENSG00000248503, ZNF280C, RPL10, AC245140.2, ISG15, SDF4, B3GALT6, NADK, KCNAB2, ACOT7, AL031848.2, ENSG00000237436,
CAMTA1, PARK7, UBIAD1, ENSG00000237301, CPLANE2, BX284668.6, ENSG00000290122, ALDH4A1, ENSG00000158747, HNRNPR, SRSF10, STMN1, MIR3917, PAFAH2, C1orf232, ZNF593, ENSG00000289452, AL512408.1, NUDC, MECR, MATN1-AS1, PTP4A2, LOC128031832, KHDRBS1, CCDC28B,
PHC2, THRAP3, SNIP1, GNL2, AL513220.1, MTF1, ENSG00000230955, INPP5B, YBX1, ENSG00000285728, IPO13, ENSG00000288573, ATP6V0B, ENSG00000285649, LOC107984948, PLK3, TESK2, ENSG00000288208, PIK3R3, FAF1, CDKN2C, FGGY, NFIA, ZZZ3, SSX2IP,
ZNHIT6, PKN2-AS1, PKN2, KYAT3, RBMXL1, LRRC8B, EVI5, TRMT13, SASS6, WNT2B, SLC16A1, ENSG00000226419, TXNIP, BOLA1, RFX5, RFX5-AS1, PMVK, AL451085.1, KRTCAP2, MSTO1, HDGF, TAGLN2, UFC1, PPOX, ENSG00000290115,
POGK, TADA1, POU2F1, ENSG00000272205, METTL13, RASAL2, RASAL2-AS1, RGS16, DHX9, ENSG00000287808, IVNS1ABP, GLRX2, DDX59, TMEM183A, SNRPE, RAB29, AC119673.1, DYRK3, DYRK3-AS1, FLVCR1, FLVCR1-DT, SMYD2, RRP15, BROX, AIDA,
TSNAX, TSNAX-DT, TSNAX-DISC1, ENSG00000287856, AL732292.2, TOMM20, TBCE, LOC124904559, B3GALNT2, HEATR1, HNRNPU, BX323046.1, ZNF692, ZNF692-DT, NET1, ASB13, GDI2, AL596094.1, PFKFB3, PFKFB3-AS1, NUDT5, CDC123, SKIDA1, COMMD3, COMMD3-BMI1,
HNRNPF, ENSG00000230555, MARCHF8, MAPK8, ERCC6, SGMS1, ENSG00000226200, CCDC6, SIRT1, SLC25A16, PPIF, FRAT2, ENSG00000225850, ZDHHC16, EXOSC1, ENSG00000231188, SCD, C10orf95-AS1, ENSG00000272933, CNNM2, LOC107984265, MXI1, PDCD4, ENSG00000203497, CACUL1,
SFXN4, IKZF5, ACADSB, MTG1, PTDSS2, DEAF1, TMEM80, GATD1, GATD1-DT, RPLP2, RHOG, IPO7, WEE1, ENSG00000289518, CYP2R1, PRMT3, SLC35C1, MTCH2, PRPF19, ENSG00000257052, TKFC, DDB1, TMEM258, FEN1, MIR611,
B3GAT3, LBHD1, UQCC3, UBXN1, ATL3, STIP1, ENSG00000289486, MALAT1, CFL1, TBX10, LAMTOR1, MRPL48, PAAF1, COA4, UCP2, AP003717.4, GAB2, CTSC, LOC101929174, CEP295, TAF1D, BKGD, ENSG00000284057, DYNC2H1, SLC37A4,
HMBS, ENSG00000289124, DPAGT1, TBCEL, SC5D, ENSG00000149557, PRDM10, PRDM10-DT, FKBP4, ENSG00000256030, GAPDH, COPS7A, ENSG00000288814, U47924.1, ENSG00000244573, ATF7IP, ENSG00000290040, SLC38A1, SLC38A2, RAPGEF3, SLC48A1, KMT2D, PRPF40B, RACGAP1, COX14,
AC074032.1, ATF1, HNRNPA1, ZC3H10, ESYT1, AC034102.6, CS, ENSG00000257303, BAZ2A, NAB2, SHMT2, AC137834.2, MIRLET7IHG, AC048341.2, GNS, ENSG00000288591, SLC35E3, OSBPL8, ENSG00000257526, EEA1, ARL1, AC063948.1, NT5DC3, ENSG00000257327, TDG,
ENSG00000288744, ALDH1L2, WASHC4, CRY1, AC078929.1, PWP1, ALKBH2, UNG, FAM222A, IFT81, ATXN2, ATXN2-AS, NAA25, DDX54, RITA1, SPRING1, RNFT2, PLA2G1B, ANAPC5, LINC02985, MTRFR, SBNO1, MIR8072, DDX55, STX2,
RAN, SFSWAP, AC137590.2, EP400P1, ZNF26, ZNF84, ZNF84-DT, ZNF140, ZNF891, ZNF10, ENSG00000256825, XPO4, MIPEP, PCOTH, CDK8, RPL21, ENSG00000234772, ENSG00000275294, HSPH1, BRCA2, ZAR1L, ESD, ENSG00000176124, DLEU2, ENSG00000275559,
ENSG00000276089, NEK3, DIS3, PIBF1, RBM26, RBM26-AS1, TUBGCP3, CUL4A, CCNB1IP1, SUPT16H, LOC107984643, MRPL52, IRF9, BAZ1A-AS1, PPP2R3C, PRORP, ENSG00000258790, RPS29, DNAAF2, POLE2, CDKL1, AL359397.1, TXNDC16, GPR137C, PPM1A,
TRMT5, SLC38A6, HIF1A, ENSG00000258777, WDR89, LOC105370532, AF111167.1, ENSG00000289340, ADCK1, RPS6KA5, ATXN3, AL118558.3, ENSG00000289482, TRMT61A, ENSG00000260285, NOP10, NUTM1, VPS18, RTF1, STARD9, BLOC1S6, ENSG00000260170, MAPK6, MAPK6-DT, ADAM10,
ENSG00000286897, MINDY2, MINDY2-DT, SPG21, SMAD3, CLN6, ENSG00000260007, TLE3, HEXA, HEXA-AS1, ENSG00000260729, ULK3, AC105137.2, ZSCAN2, PDE8A, AEN, FANCI, RCCD1, ENSG00000258384, NR2F2, TM2D3, ENSG00000289028, UQCC4, SNORA78, NTHL1,
TSC2, ABCA17P, ABCA3, ENSG00000215154, LOC652276, ZNF263, TRAP1, ENSG00000260430, GPRC5B, POLR3E, UBFD1, EARS2, RBBP6, XPO6, SH2B1, AC133550.3, KIF22, AC009133.2, ENSG00000280607, PAGR1, CD2BP2, ENSG00000260219, ZNF771, PHKG2, ENSG00000280211,
MIR4519, MIR762HG, BCKDK, TENT4B, CHD9, PDP2, CTCF, LOC100505942, CHTF8, DERPC, UTP4, PDPR, ENSG00000260498, APRT, ZNF778-DT, CDK10, LINC02166, TCF25, DRC4, CLUH, AC005696.1, CAMKK1, RN7SL774P, ARRB2, DHX33,
ENSG00000262099, EIF5A, MPDU1, MPDU1-AS1, ENSG00000288748, ENSG00000288929, MIR4521, TTC19, ZSWIM7, ENSG00000239203, PLD6, PEMT, AC020558.1, SREBF1, GID4, ATPAF2, B9D1, AC124066.1, NATD1, LINC03146, AC104564.4, LIG3, KCNH4, NAGLU, ENSG00000266929,
SLC25A39, NMT1, DCAKD, CDK5RAP3, MED13, ENSG00000289293, DDX5, ARSG, WIPI1, NUP85, FBF1, USP36, FAAP100, SLC25A10, MCRIP1, ARHGDIA, ASPSCR1, NARF, NARF-AS2, TBCD, AFG3L2, RMC1, TAF4B, TRAPPC8, SMAD2,
MEX3C, ATP8B1-AS1, SEC11C, PHLPP1, TXNL4A, BSG, PTBP1, ARID3A, CIRBP, DAZAP1, C19orf25, MEX3D, UQCR11, ENSG00000267059, KLF16, AC012615.1, AP3D1, MFSD12, AC005786.2, SH3GL1, UBXN6, KDM4B, LONP1, CATSPERD, KHSRP,
MCOLN1, MAP2K7, AC010336.1, TIMM44, AC010336.8, ENSG00000167774, RPS28, NDUFA7, EIF3G, PDE4A, PRKCSH, ODAD3, JUNB, SYCE2, RAD23A, C19orf53, AC008686.1, DDX39A, MRPL34, MVB12A, AC010319.3, ARRDC2, ELL, UBA52, SUGP2,
ARMC6, TMEM161A, URI1, PDCD2L, ZNF181, AC020910.5, ZNF529, ZNF529-AS1, ENSG00000288919, FBL, SNRPA, ACTMAP, DEDD2, VASP, EML2-AS1, ARHGAP35, AC011466.1, SEC1P, PRMT1, AKT1S1, TBC1D17, JOSD2, UBE2S, ZNF551, ENSG00000269026,
ENSG00000268750, ZNF587B, ZNF324, AC093904.1, RRM2, E2F6, WDR35, WDR35-DT, RAB10, KHK, SNX17, BABAM2, RBKS, FOSL2, LCLAT1, ENSG00000119812, THADA, SOCS5, ENSG00000222005, MCFD2, TTC7A, PNPT1, XPO1, LOC107985767, ENSG00000289855,
FAM161A, ENSG00000289247, MXD1, PCBP1-AS1, HK2, POLE4, CHMP3, TSGA10, LIPT1, ENSG00000273155, RANBP2, CKAP2L, NIFK, VMA22, IMP4, LINC03124, NR4A2, CERS6, METTL5, DCAF17, METTL8, PDK1, ENSG00000225205, OLA1, LNPK,
NFE2L2, AC079305.1, FKBP7, WDR75, ENSG00000288866, AC005540.1, NABP1, ENSG00000288900, GTF3C3, SF3B1, MARS2, CARF, WDR12, ATIC, ABCB6, CUL3, RHBDD1, ENSG00000290086, MFF, MFF-DT, DIS3L2, HDAC4, ANKMY1, DUSP28, HDLBP,
ENSG00000289555, ING5, ITPA, ENSG00000289494, KAT14, PET117, NANP, ZNF337-AS1, HM13, TTLL9, EIF6, ENSG00000235214, UQCC1, SCAND1, DHX35, ENSG00000261431, AL023803.3, SRSF6, ENSG00000288000, OSER1, OSER1-DT, FITM2, STK4, STK4-DT, CTSA,
ADNP, ADNP-AS1, RAE1, ENSG00000268858, TPD52L2, ENSG00000290226, UCKL1, PRPF6, URB1, ENSG00000256073, WDR4, HSF2BP, RRP1B, RRP1, SLC19A1, ENSG00000288885, ENSG00000260924, ENSG00000289481, GNB1L, RTL10, ENSG00000289960, TRMT2A, RANBP1, SNAP29, PI4KA,
THAP7, THAP7-AS1, YDJC, HPS4, SRRD, PES1, PISD, RBX1, TEF, ARFGAP3, NUP50, NUP50-DT, AL008718.2, PIM3, SETMAR, ITPR1, ITPR1-DT, CRELD1, TATDN2, ENSG00000289763, CHCHD4, TMEM43, AC090945.1, ENSG00000231304, SGO1,
CMC1, MLH1, EPM2AIP1, SLC25A38, AC104850.2, RPSA, RPL14, LIMD1, SCAP, ELP6, MAP4, RHOA, TCTA, ENSG00000290318, RBM6, RASSF1, RASSF1-AS1, RBM15B, PARP3, RRP9, ENSG00000272762, DUSP7, GNL3, PBRM1, PDHB,
GBE1, ZBTB11, ZBTB11-AS1, QTRT2, CCDC191, KPNA1, LOC107984000, CNBP, LOC105374101, TMCC1, TMCC1-DT, ANAPC13, CEP63, ENSG00000288700, SLC25A36, U2SURP, U2SURP-AS1, TIPARP, LINC00886, CCNL1, KPNA4, KRT8P12, PHC3, EIF4G1, RFC4,
ST6GAL1, ENSG00000289385, LMLN, MAEA, SLBP, MXD4, NOP14, GRK4, MRFAP1, MRFAP1L2, LINC02482, BLOC1S4, LAP3, MED28, MED28-DT, PACRGL, PI4K2B, SMIM20, RBPJ, TMEM33, ENSG00000249771, GUF1, EXOC1, POLR2B, DCK,
COX18, USO1, HNRNPDL, LIN54, H2AZ1, ENSG00000245322, NFKB1, AF213884.3, GAR1, GAR1-DT, SEC24D, MFSD8, ABHD18, PGRMC2, JADE1, NDUFC1, NAA15, ENSG00000151611, TMEM131L, PPID, NAF1, SNX25, LRP2BP, ANKRD37, NSUN2,
SRD5A1, CCT5, ATPSCKMT, NUP155, TTC33, ZBTB35, KIF2A, ENSG00000288643, ADAMTS6, SLC30A5, RFESD, CAST, APC, TMED7, TMED7-TICAM2, COMMD10, ENSG00000271918, SLC12A2, SLC12A2-DT, FNIP1, ENSG00000273217, ENSG00000279584, SLC22A4, HSPA4, ENSG00000279691,
AC113410.4, UBE2B, ENSG00000273345, CAMLG, MATR3, PAIP2, EIF4EBP3, HMGXB3, TIGD6, DCTN4, ATOX1, RNF145, AC134043.2, RNF44, CANX, MRNIP, MRNIP-DT, PSMG4, SSR1, TXNDC5, TMEM14C, NOL7, ENSG00000261071, E2F3, H3C9P,
BTN3A2, HMGA1, NUDT3, FKBP5, SAYSD1, FOXP4, FOXP4-AS1, CCND3, TBCC, CNPY3, ENSG00000287825, KLHDC3, MEA1, ZNF318, ENSG00000287055, SUPT3H, EEF1A1, UBE3D, SYNCRIP, ENSG00000271793, PRDM1, HDAC2, ENSG00000228624, NCOA7, AHI1,
AHI1-DT, PEX3, ADAT2, RNA5SP221, EPM2A, AL023806.1, PPIL4, MTHFD1L, FBXO5, AL080276.2, WTAP, PRKAR1B, AC073957.1, EIF3B, AC004895.1, PHF14, SNHG26, ZNRF2, ENSG00000196295, C7orf25, SNHG15, SUMF2, ENSG00000105793, ENSG00000280440, FAM133B,
CDK6, SLC25A13, PDAP1, BUD31, ZNF3, LAMTOR4, ENSG00000288976, STAG3, GPC2, ZCWPW1, MEPCE, POP7, DNAJC2, PSMC2, ENSG00000228393, PUS7, NAMPT, NAMPT-AS1, IMMP2L, SND1, FMC1, FMC1-LUC7L2, AC083880.1, SLC37A3, ZNF398,
ZNF783, SLC4A2, ABCF2, ABCF2-H2BK1, HTR5A, UBE3C, AGPAT5, ENSG00000249898, ERI1, ASAH1, ENSG00000245281, POLR3D, MIR320A, BNIP3L, SDAD1P1, IKBKB, IKBKB-DT, MCM4, PRKDC, MRPL15, ASPH, MIR4470, ENSG00000245910, LACTB2, XKR9,
ENSG00000285579, ZBTB10, Y_RNA, E2F5, ENSG00000260493, NDUFAF6, CCNE2, PLEKHF2, LAPTM4B, ZNF706, UBR5, EIF3E, EMC2, UTP23, ENSG00000289405, AC083843.2, ZNF696, ADCK5, PUM3, ENSG00000289552, RCL1, KDM4C, NOL6, UBAP2, ENSG00000288949,
CCDC107, RMRP, ENSG00000291061, KLF9, CARNMT1, CDK20, SECISBP2, MIRLET7A1HG, ZNF367, TSTD2, NCBP1, TRMO, AL499604.1, SLC44A1, EPB41L4B, TXN, PHF19, ARPC5L, ENSG00000289285, AL161731.1, FPGS, PTGES2, PTGES2-DT, NTMT1, FUBP3,
PMPCA, ENTR1, NALT1, MIR4674, SNHG7, PNPLA7, TCEANC, PRDX4, GK, ENSG00000238123, SPIN3, SPIN4, OGT, RLIM, TIMM8A, STEEP1, THOC2, UTP14A, LAGE3, DKC1, HES4, ACAP3, PUSL1, MRPL20, SMIM1,
RPL22, LINC02606, SLC25A33, ENSG00000235084, RCC2, ENSG00000290096, MICOS10, MICOS10-DT, ENSG00000270136, SH2D5, AL663074.1, ZBTB40, SRRM1, ENSG00000290006, TMEM222, EYA3, SNHG12, SNORA16A, YTHDF2, EPB41, RBBP4, TSLIG1, ZMYM1, RRAGC, RRAGC-DT,
RLF, CTPS1, SCMH1, FOXJ3, ZMYND12, PPCS, MIR6733, B4GALT2, CCDC24, DYNLT4, BTBD19, ENSG00000290041, MAST2, BTF3L4, HSD52, SERBP1, BCAR3, MIR760, AL049796.1, INKA2, INKA2-AS1, CSDE1, TTF2, TRIM45, CHD1L,
RPRD2, PSMD4, FLAD1, TRIM46, THBS3-AS1, MIR92B, LMNA, B4GALT3, ENSG00000289141, ATF6, ATF6-DT, PRDX6, TOR3A, RNF2, RO60, KLHL12, BATF3, LYPLAL1, LYPLAL1-DT, PYCR2, ENSG00000255835, LINC01703, IBA57, ABCB10, URB2,
TAF5L, ERO1B, MTR, COX20, BX323046.2, ZNF496, ZNF496-DT, ENSG00000289728, MCM10, NSUN6, MIR1915, MLLT10, SELENOOLP, PDSS1, ENSG00000279212, ZNF248, ENSG00000236514, ZNF485, CAP1P2, TFAM, HNRNPH3, VPS26A, PPA1, DNAJC9, DNAJC9-AS1,
ENSG00000288559, ADK, ZNF503, ZNF503-AS2, GLUD1, SHLD2, BTAF1, AVPI1, SLC25A28, ENSG00000260475, COX15, CUTC, ENSG00000285932, ERLIN1, TAF5, PDZD8, EIF3A, ENSG00000289126, MCMBP, BUB3, TALDO1, SLC25A22, TSPAN4, CTSD, ZNF195,
MRPL17, SPTY2D1, DEPDC7, CAPRIN1, ACCS, CKAP5, LRP4-AS1, MADD, PSMC3, FNBP4, NUP160, CLP1, ENSG00000255139, FADS2, TAF6L, AP001160.2, ESRRA, EHD1, ATG2A, ARL2, ARL2-SNX15, ZNHIT2, AP003068.3, MRPL49, FAU,
CDC42EP2, FRMD8, ENSG00000289883, AP000769.6, ENSG00000279243, FOSL1, RIN1, RBM4, KDM2A, DHCR7, DHCR7-DT, ENSG00000285693, FCHSD2, PGM2L1, AP001085.1, MIR548AL, RNF169, THAP12, GVQW3, PAK1, ALG8, KCTD21-AS1, CCDC83, ENSG00000279742, SLC35F2,
CUL5, AP003307.1, ACAT1, AP002433.1, USP28, IL10RA, UBE4A, AP001267.2, CCDC15, CCDC15-DT, EI24, STT3A, VPS26B, NCAPD3, TEAD4, LOC105369728, ENSG00000291107, LDHB, ENSG00000285854, PPFIBP1, ERGIC2, DDX11, DDX11-AS1, PPHLN1, PLEKHA8P1,
ANO6, CACNB3, NCKAP5L, BCDIN3D-AS1, SPRYD3, ATP5MC2, BLOC1S1, ENSG00000258311, ENSG00000144785, CNPY2, PTGES3, USP15, MIR6125, TBK1, LEMD3, LOC124902953, RAB21, NUDT4, ENSG00000257252, MRPL42, SOCS2, SOCS2-AS1, DRAM1, TTC41P, CORO1C,
MAPKAPK5, MAPKAPK5-AS1, ENSG00000292259, TPCN1, FBXW8, SPPL3, ENSG00000286493, MLXIP, LOC128125816, CHFR, ENSG00000236617, MIPEPP3, LOC101928764, HMGB1, RFC3, EBPL, KPNA3, AL136301.1, ENSG00000233672, RNASEH2B, COMMD6, UCHL3, ENSG00000261553, OBI1, ABCC4,
CLYBL, GGACT, TEX30, BIVM, CHAMP1, PRMT5, PRMT5-DT, BCL2L2, EMC9, RABGGTA, AL096870.6, AL096870.8, SRP54, ENSG00000258704, KLHL28, TOGARAM1, PRPF39, PRPF39-DT, ARF6, L2HGDH, DMAC2L, GNPNAT1, GNPNAT1-DT, GMFB, NAA30,
SNAPC1, ESR2, AL161756.1, ZBTB25, ZBTB1, FUT8, ENSG00000276116, ATP6V1D, EIF2S1, LINC02288, CCDC88C, CCDC88C-DT, GOLGA5, ENSG00000279140, CDCA4, AVEN, CDIN1, BUB1B, EXD1, CHP1, OIP5-AS1, EIF3J, EIF3J-DT, SORD, AC090527.3,
GALK2, GABPB1-IT1, GABPB1, ENSG00000244879, ATOSA, ENSG00000287500, RAB27A, USP3, C15orf61, IQCH-AS1, NPTN, AC090826.2, UBE2Q2, C15orf40, ENSG00000260608, ENSG00000288850, UBE2Q2P1, LINC00933, ARRDC4, MEF2A, ADAMTS17, MPG, METTL26, ANTKMT, CLCN7,
HAGH, FAHD1, ZNF598, CEMP1, MIR3178, UBN1, GLYR1, NAGPA, HAPSTR1, LYRM1, EEF2K, USP31, TBX6, ZNF48, SEPHS2, ZNF747, BCL7C, MIR762, AC135048.2, ZNF843, DNAJA2, DNAJA2-DT, NLRC5, CFAP20, ENSG00000260927,
ENSG00000245768, GOT2, NOB1, WWP2, AC009053.2, PDPR2P, TAF1C, SLC7A5, ZC3H18, ENSG00000289151, RNF166, CTU2, ENSG00000224888, ZNF778, ENSG00000197912, VPS53, GEMIN4, DBIL5P, GLOD4, MRM3, PITPNA, MED11, AC091153.4, CAMTA2, AC004771.3,
ZNF232-AS1, ZNF232, RABEP1, SLC16A13, GABARAP, ENSG00000279641, RNF227, FLCN, ENSG00000264187, COPS3, SMCR8, TOP3A, PRPSAP2, ENSG00000289213, SACK1G, PROCA1, RPL23A, SNORD42B, TLCD1, BLMH, CRLF3, PLXDC1, IKZF3, RARA, KAT2A,
EZH1, LOC124904009, GOSR2, ENSG00000261886, ENSG00000262633, KPNB1, SNF8, ENSG00000289021, XYLT2, ANKRD40, NME2, TRIM25, AC015912.3, AKAP1, AKAP1-DT, MSI2, ENSG00000279069, USP32, SNORD104, SNHG25, SNORA50C, ENSG00000281311, TEX2, POLG2, NAT9,
SLC38A12, NT5C, ENSG00000279035, SPHK1, JMJD6, METTL23, MFSD11, SRSF2, ENSG00000279886, PYCR1, AC132872.1, LINC01970, TEX19, FOXK2, USP14, THOC1, ENSG00000263884, ENOSF1, SMCHD1, CBX3P2, PRELID3A, SNRPD1, CABLES1, OSBPL1A, AC009831.1,
RNF125, ENSG00000263917, CTIF, MBD1, ME2, TXNL1, AC064801.1, RBFA, AC090360.1, FSTL3, WDR18, NDUFS7, RPS15, MBD3, TCF3, ZNF77, DOHH, TIPE1, MYDGF, SAFB2, SAFB, INSR, SNAPC2, ZNF121, ICAM4-AS1,
ICAM5, CDKN2D, ILF3, FBXW9, IER2, ADGRE5, GIPC1, CHERP, AC008764.6, TMEM38A, SMIM7, ENSG00000268790, SLC27A1, COLGALT1, RPL18A, RAB3A, REX1BD, GATAD2A, TMEM91, CIC, FOSB, OPA3, DACT3, DACT3-AS1, CCDC9,
AC008532.1, NAPA, ODAD1, SPHK2, FTL, PPFIA3, PNKP, KCNC3, POLD1, ZNF761, TPM3P9, ZNF580, ZNF444, ZSCAN5A, ZSCAN5A-AS1, ZNF497, ENSG00000268230, ENSG00000269054, SLC27A5, KIDINS220, KLF11, ODC1, ENSG00000257135, PUM2, CENPA,
CCDC121, GPN1, YPEL5, THUMPD2, EML4, LRPPRC, ENSG00000288707, PPP3R1, AC017083.1, MCEE, MPHOSPH10, SMYD5, MTHFD2, AC073263.2, ST3GAL5, STARD7, ENSG00000204685, KANSL3, TMEM131, RPL31, AC016738.1, BCL2L11, NUP35, ZC3H15, ASNSD1,
ASDURF, ENSG00000286165, PMS1, ORMDL1, STAT1, SATB2, FTCDNL1, NOP58, FAM117B, CCNYL1, MIR153-1, GMPPA, AC053503.5, MIR1244-1, SCLY, PER2, ENSG00000283635, CAPN10, CAPN10-DT, SEPTIN2, DTYMK, NRSN2-AS1, SDCBP2, SDCBP2-AS1, TASP1,
LINC00652, LCDR, LINC01431, GZF1, AHCY, NCOA6, SPAG4, UBE2C, NCOA5, SNAI1, CEBPB-AS1, ATP5F1E, ENSG00000289837, AL357033.3, TCFL5, YTHDF1, TCEA2, USP16, AF129075.2, CBR1, ENSG00000289001, AP001432.1, DYRK1A, AP001437.1, AP001437.2,
PSMG1, LCA5L, SH3BGR, TXNRD2, LZTR1, AC002470.1, PITPNB, TTC28-AS1, ENSG00000277460, ENSG00000213888, Z82244.2, FOXRED2, TST, MPST, PLA2G6, RPS19BP1, SLC25A17, ACO2, TTLL12, SAMM50, TBC1D22A, TRCR1, TUBGCP6, ENSG00000288871, SCO2,
SLC6A6, MRPS25, CAPN7, TBC1D5, LOC105376975, NKIRAS1, NR1D2, STT3B, ENSG00000288926, EIF1B, ENTPD3-AS1, SS18L2, SEC22C, ENSG00000289558, PFKFB4, CELSR3, ENSG00000228350, DALRD3, NDUFAF3, USP4, POC1A, UQCC5, AC097015.1, ENSG00000163602, NAA50,
B4GALT4, POGLUT1, MIX23, WDR5B, WDR5B-DT, ENSG00000242531, TPRA1, MCM2, RUVBL1, CDV3, SRPRB, AC080128.2, NCK1, NCK1-DT, GYG1, MBNL1, ENSG00000289885, RAP2B, AC117394.2, SLC33A1, ENSG00000284952, LOC105374174, SSR3, LINC00881, ENSG00000289409,
AC092944.1, MYNN, FNDC3B, ZMAT3, ZNF639, KLHL24, RPSAP31, LOC102724877, ATP13A3, ENSG00000233058, TFRC, ATP5ME, MYL5, UVSSA, ENSG00000249673, TBC1D14, AC097382.3, CPEB2-DT, CPEB2, PGM2, RFC1, COMMD8, LOC107986277, UTP3, RUFY3,
ENSG00000284516, ENOPH1, SEC31A, HERC3, TIGD2, UBE2D3, CISD2, SLC9B1, CENPE, ANK2, MAD2L1, ENSG00000250938, SPRY1, CBR4, ENSG00000251445, GALNT7, GALNT7-DT, SAP30, CFAP97, EXOC3, ENSG00000221990, BRD9, TRIP13, MARCHF6-DT, MARCHF6,
ENSG00000250106, ZFR, ANXA2R, ANXA2R-AS1, SREK1IP1, CWC27, SREK1, AC025442.1, BTF3, ENSG00000272525, ANKRA2, UTP15, ENC1, SCAMP1, SCAMP1-AS1, JMY, TENT2, SLC25A46, ATG12, AP3S1, SRFBP1, LMNB1, AFF4, AFF4-DT, SEC24A,
ETF1, ENSG00000289155, LARS1, GRPEL2, ENSG00000285736, TCOF1, IRGM, CNOT8, MAT2B, ATP6V0E1, BNIP1, ENSG00000253172, HNRNPH1, GFOD1, ENSG00000285639, CDKAL1, ABT1, H2BC12, UQCC2, DNPH1, ABCC10, VEGFA, SLC29A1, PHF3, MDN1,
AFG1L, ENSG00000287044, AMD1, SLC18B1, RPS12, TNFAIP3, ENSG00000237499, ABRACL, KATNA1, DCPH1, RMND1, TMEM181, ENSG00000261420, PHF10, AL354892.1, GET4, SNX8, TTYH3, AP5Z1, EIF2AK1, ENSG00000290835, POLR1F, GGCT, GARS1, MATCAP2,
UBE2D4, OGDH, PPIA, UPP1, CCT6P1, LINC03006, CCT6A2P, BCL7B, ASNS, CCZ1P1, ZNF789, COPS6, UFSP1, FBXL13, ARMC10, DLD, FAM3C, ZNF800, ENSG00000240790, AHCYL2, TBXAS1, NDUFB2, NDUFB2-AS1, ATP6V0E2, ATP6V0E2-AS1,
REPIN1, ABCB8, RHEB, NOM1, NCAPG2, ESYT2, NSD3, AC087623.2, UBE2V2, NSMAF, RRS1, RRS1-DT, TMEM70, AC011773.1, KLF10, LOC101927245, ENSG00000253669, AZIN1, ENSG00000289653, ENSG00000253320, ATP6V1C1, AP003550.1, SYBU, ENSG00000248050, AC016405.2,
PVT1, CHRAC1, MINCR, BRD10, MIR4665, DMAC1, UBE2R2, RN7SKP114, SIGMAR1, POLR1E, PTPDC1, ENSG00000158169, ZNF510, ANP32B, NR4A3, AL359182.1, ABCA1, TMEM268, CDK5RAP2, FBXW2, B3GALT9, NEK6, SLC2A8, TBC1D13, NUP188,
DOLK, PTPA, TOR1A, ABL1, PRRC2B, RALGDS, SURF4, STKLD1, REXO4, MRPS2, PIERCE1, UBAC1, NOTCH1, TUBB4B, GEMIN8, AP1S2, TXLNG, ZNF41, HUWE1, TSR2, ZMAT1, ZDHHC9, ZNF185, IKBKG, FUNDC2,
ENSG00000272438, C1orf159, ATAD3B, GNB1, LRRC47, KLHL21, PER3, CTNNBIP1, PGD, SRM, MIIP, DNAJC16, SZRD1, PINK1, MIR6084, DDOST, CEP85, HMGN2, PUM1, AK2, MEAF6, SF3A3, PABPC4, MFSD2A, AC093151.8,
SLC2A1, SLC2A1-DT, KIF2C, EIF2B3, RAD54L, CC2D1B, NDC1, AC093424.1, JAK1, LRRC40, SRSF11, PRKACB, ENSG00000271576, GTF2B, CDC7, SLC71A1, ENSG00000288826, SARS1, LAMTOR5-AS1, RAP1A, TRIM33, ATP1A1, POLR3C, RNF115, CIART,
ENSG00000289041, FALEC, SETDB1, ENSG00000289935, DENND4B, AL358472.3, JTB, JTB-DT, SCAMP3, RUSC1, RUSC1-AS1, AL353807.2, GON4L, IGSF9, FMO4, SMG7-AS1, RGL1, ARPC5, EDEM3, UCHL5, PPFIA4, ZC3H11A, ZBED6, ELK4, SLC30A1,
DTL, INTS7, PACC1, ANGEL2, PSEN2, ENSG00000288674, SNAP47, JMJD4, GALNT2, PGBD5, LOC124904544, TTC13, ARV1, GNPAT, FSAF1, NTPCR, COA6, COA6-AS1, TARBP1, AHCTF1, GTPBP4, AL359878.1, PHYH, SUV39H2, ENSG00000272853
